# Wolman disease pathway

Organism: Homo sapiens
Source: Rat Genome Database Pathway Ontology annotations
Evidence codes: EXP inferred from experiment

A severe form of lipid storage disease in infants caused by deficiency of acid lipase.

Genes annotated directly: EXP from SMPDB (22):
ACAT2, CYP51A1, DHCR24, EBP, FDFT1, FDPS, GGPS1, HMGCR, HMGCS1, HSD17B7, IDI1, LIPA, LSS, MSMO1, MVD, MVK, NSDHL, PMVK, SC5D, SOAT1, SQLE, TM7SF2

Identifier: PW:0001586
Synonyms: Acid esterase deficiency pathway; Acid lipase deficiency pathway; Wolman's disease pathway; Wolman's or triglyceride storage type III disease pathway; Wolman xanthomatosis pathway; Xanthomatosis, familial pathway
Parent terms: is a cholesterol ester storage disease pathway
